# abnormal hair cell mechanoelectric transduction

Organism: Mus musculus (genes given as human orthologs)
Source: Harmonizome dataset MPO Gene-Phenotype Associations
Set type: phenotype
Association: gene-phenotype associations from phenotyping studies of knockout mice
Measurement: association by various assays depending on phenotype

anomalous conversion of mechanical energy into electric(al) energy by sensory cells, such as auditory and vestibular hair cells, required for auditory sensation (Mammalian Phenotype Ontology, MP_0004431)

Genes (9):
- TECTA (tectorin alpha)
- ADGRV1 (adhesion G protein-coupled receptor V1)
- CDH23 (cadherin related 23)
- USH1G (USH1 protein network component sans)
- PTPRQ (protein tyrosine phosphatase receptor type Q)
- TMC1 (transmembrane channel like 1)
- PDZD7 (PDZ domain containing 7)
- ATP2B2 (ATPase plasma membrane Ca2+ transporting 2)
- USH1C (USH1 protein network component harmonin)

Link: http://www.informatics.jax.org/searches/Phat.cgi?id=MP:0004431
